KLF15 (KLF transcription factor 15)
Homo sapiens, ChEA3, ARCHS4 co-expression library

Content: the 300 genes whose expression follows the factor's most closely across public RNA-seq samples

Co-expressed genes (300):
IL23A RUNX3 GUSB HPRT1 ASCL1 PTBP1 MCCC2 SLC30A9 AIRE TMA16 RUNX1 PTBP1P MKI67 RNASEH1 IFIT1 GUSBP6 ADCY10 NUP54 PTBP2 PPID FAM90A9 IFIT1B TLR10 AGO2 FBXO25
LRGUK ERICH1 ALAS1 RXFP2 PIWIL3 RNY4P13 PNN YTHDC2 PFKP AHDC1 ACVR2B RTL4 EIF3B NOX4 GAGE12B AAAS MYC DUX4L19 PAXIP1 SMC5 DAZ4 HEATR1 CLEC2L DDX52 PAGE1
HSPE1P27 CCDC39 IFNG GUSBP8 FHL5 AKAP3 RPS4Y2 GDF7 AFDN ELOA3P YWHAZ STUM RNASEH1P1 UBTFL9 IL1RAPL2 MTHFD2P1 PTPRQ PPP1R26P2 BCDIN3D TEX11 GPR85 FMR1 PDGFA CYP4F11 FECH
ADRB1 FAM90A13 USP17L17 VIRMA AMDHD1 CTAG2 AURKC RTCB TIMD4 EMX2 REXO1L2P UBE2V2P3 TACR3 VPS13D IL36A EIF4G1 KLHL24 SRY ITIH1 MCM2 IL18RAP CSMD1 AGXT USP17L9P MAT1A
DCUN1D3 HECTD1 HOXD9 COBL SIAE ARHGEF12 FXYD1 ANKRD34A PAX2 ITIH4 CFTRP3 UROC1 DSCR4 TIMM50 ZNF414 GRXCR1 HPD CSPG4P5 TGIF2LY F12 TRAF6P1 F7 LDHD IGKV2D-38 ZPBP
PHB1P11 CATSPER4 FTCD PLG SLC22A7 DNAH7 SCN1A GPT SCN8A SLITRK2 ERLIN2 ALDH1L1 DPYS SCN2B MST1 C8B ALDH4A1 ABCG8 PIWIL1 EPHX1 PROC NFIC SERPIND1 GCGR CYP2D6
CYP4A11 SOHLH1 CYP4A22 C8G DUX4L18 HJV C3P1 PRODH2 SCN3A CSKMT C8A HES7 DRD5P2 IL33 IGHD3OR15-3A IGHD3OR15-3B IGHD1-1 IGHD1-14 IGHD1-20 IGHD1-26 IGHD1-7 IGHD1OR15-1A IGHD1OR15-1B IGHD2-21 IGHD4-11
IGHD4-17 IGHD4-23 IGHD4-4 IGHD4OR15-4A IGHD4OR15-4B IGHD5-12 IGHD5-18 IGHD5-24 IGHD5-5 IGHD5OR15-5A IGHD5OR15-5B IGHD6-13 IGHD6-19 IGHD6-25 IGHD6-6 IGHD7-27 IGHVIII-22-2 TRBD1 TRDD1 TRDD2 TRDD3 NMTRS-TGA3-1 TRIM60P10Y ZFHX3 KRTAP5-14P
ELOCP4 TSPY21P SLC25A47 F9 ELOCP13 SCN4B HGFAC IGHD2OR15-2A IGHD2OR15-2B YWHAEP2 PCK1 HRG TGIF2LX TNS2 SERPINF2 TSPY16P MTND3P3 SERPINC1 SKOR2 HPN ATG16L1 CYP2E1 LRTM1 ASPG AOX1
PITX1 RHOXF1 ACACB GRM3 ELOCP9 PC CDY8P ACSF3 ADH1B HPX MTND3P20 SLC38A3 TMT1A SAMD11 TFRC RPS6KA6 PFKFB1 SIGLEC21P PLIN5 DCTPP1 CROCCP1 HAO1 TMEM107 INHBC ACSM2A
HINT3 C6 CYP2A6 TAT CT55 TMPRSS6 CRIPTOP1 DPP6 HSD17B6 IGKV2D-36 CATSPER2P1 SHBG PAH GJB1 FSD2 A1BG RMDN2 CCDC40 RBMX TTI2 ADH6 RABGGTB AFM PKHD1 PRSS21
AZGP1P1 MTND4P20 GYS2 MAP2K7 F13B BAAT MAGEA9B PGLYRP2 ABCB11 TBC1D3E KNG1 SHF ARHGEF25 KCNQ4 FETUB CFHR1 RBMXP2 CFHR2 ANK3 RPL23A SLC2A2 APOA5 SDC3 ACSM5 ELOCP10
